Disease: chronic obstructive pulmonary disease
Species: Drosophila melanogaster
Database: Alliance of Genome Resources disease annotations
Description: An obstructive lung disease that is a chronic and progressive disorder of small airways in the lungs and that is characterized by irreversible airflow obstruction, typically identified by reductions in quantitative spirometric indices, induced forced expiratory volume at 1 second (FEV1) and the ratio of FEV1 to forced vital capacity (less than 0.7 is diagnostic of COPD). Lung volume is increased and pulmonary hypertension may occur. The pathologic changes result in the disruption of the airflow in the bronchial airways. Signs and symptoms include shortness of breath, wheezing, productive cough and chest tightness. COPD is a consequence (an end result) of chronic bronchitis, emphysema or both.
Identifier: DOID:3083
Synonyms: Chronic Airflow Obstruction; Chronic Airflow Obstructions; Chronic Obstructive Airway Disease; Chronic Obstructive Lung Disease; COAD; COLD
Parent terms: is a obstructive lung disease
Child terms with annotated genes: pulmonary emphysema (43)
Evidence codes: IEA electronic annotation

Associated genes (152):
- Muc12Ea: marker via orthology, IEA based on MUC1 (Hsa)
- Idgf6: marker via orthology, IEA based on CHI3L1 (Hsa)
- nAChRalpha4 (nicotinic Acetylcholine Receptor alpha4): implicated via orthology, IEA based on CHRNA5 (Hsa)
- spok: implicated via orthology, IEA based on CYP1A1 (Hsa); IEA based on CYP1A1 (Hsa), CYP1A2 (Hsa)
- nAChRalpha6: implicated via orthology, IEA based on CHRNA7 (Hsa)
- GstT1: implicated via orthology, IEA based on GSTT1 (Hsa)
- Idgf2: marker via orthology, IEA based on CHI3L1 (Hsa)
- bsk (basket): marker via orthology, IEA based on MAPK8 (Hsa)
- sr: marker via orthology, IEA based on EGR1 (Hsa)
- Ance-2: implicated via orthology, IEA based on ACE (Hsa)
- Cht7: marker via orthology, IEA based on CHI3L1 (Hsa), CHIT1 (Hsa) | implicated via orthology, IEA based on CHIT1 (Hsa)
- Dcp-1: marker via orthology, IEA based on Casp3 (Rno)
- nAChRalpha7: implicated via orthology, IEA based on CHRNA7 (Hsa)
- Tmem18 (Transmembrane protein 18): implicated via orthology, IEA based on TMEM18 (Hsa)
- GstT2: implicated via orthology, IEA based on GSTT1 (Hsa)
- CG6126: marker via orthology, IEA based on Slc22a4 (Rno), Slc22a5 (Rno)
- Spn31A: implicated via orthology, IEA based on SERPINA3 (Hsa); IEA based on SERPINA1 (Hsa), SERPINA3 (Hsa) | marker via orthology, IEA based on SERPINA3 (Hsa)
- Spn42Da (Serpin 42Da): implicated via orthology, IEA based on SERPINE2 (Hsa)
- Ac76E: implicated via orthology, IEA based on ADCY2 (Hsa)
- Spn28F: implicated via orthology, IEA based on SERPINA1 (Hsa), SERPINA3 (Hsa); IEA based on SERPINA3 (Hsa) | marker via orthology, IEA based on SERPINA3 (Hsa)
- Decay: marker via orthology, IEA based on Casp3 (Rno)
- Polr2A: implicated via orthology, IEA based on POLR2A (Hsa)
- Rtel1: implicated via orthology, IEA based on RTEL1 (Hsa)
- dnc: implicated via orthology, IEA based on PDE4D (Hsa)
- GstT4: implicated via orthology, IEA based on GSTT1 (Hsa)
- Dh44-R2 (Diuretic hormone 44 receptor 2): implicated via orthology, IEA based on CRHR1 (Hsa)
- Spn88Eb: marker via orthology, IEA based on SERPINA3 (Hsa) | implicated via orthology, IEA based on SERPINA1 (Hsa), SERPINA3 (Hsa); IEA based on SERPINA3 (Hsa)
- lectin-24A: implicated via orthology, IEA based on SFTPD (Hsa) | marker via orthology, IEA based on SFTPD (Hsa)
- Timp: marker via orthology, IEA based on Timp1 (Rno)
- Sap-r (Saposin-related): implicated via orthology, IEA based on SFTPB (Hsa)
- CG7497: implicated via orthology, IEA based on PTGER2 (Hsa)
- Spn53F: implicated via orthology, IEA based on SERPINA3 (Hsa); IEA based on SERPINA1 (Hsa), SERPINA3 (Hsa) | marker via orthology, IEA based on SERPINA3 (Hsa)
- Dh44-R1: implicated via orthology, IEA based on CRHR1 (Hsa)
- Cht10: marker via orthology, IEA based on CHI3L1 (Hsa), CHIT1 (Hsa) | implicated via orthology, IEA based on CHIT1 (Hsa)
- ACXD (Adenylyl cyclase X D): implicated via orthology, IEA based on ADCY2 (Hsa)
- Tl: marker via orthology, IEA based on TLR4 (Hsa) | implicated via orthology, IEA based on TLR4 (Hsa)
- LRP1: implicated via orthology, IEA based on LRP1B (Hsa)
- nAChRalpha3: implicated via orthology, IEA based on CHRNA3 (Hsa), CHRNA5 (Hsa); IEA based on CHRNA3 (Hsa)
- Muc11A: marker via orthology, IEA based on MUC1 (Hsa)
- Cht9: marker via orthology, IEA based on CHI3L1 (Hsa)
- Cht11: marker via orthology, IEA based on CHIT1 (Hsa)
- CG4630: marker via orthology, IEA based on Slc22a4 (Rno), Slc22a5 (Rno)
- mAChR-A: implicated via orthology, IEA based on CHRM3 (Hsa)
- Spn55B: implicated via orthology, IEA based on SERPINA1 (Hsa), SERPINA3 (Hsa); IEA based on SERPINA3 (Hsa) | marker via orthology, IEA based on SERPINA3 (Hsa)
- CG7458: marker via orthology, IEA based on Slc22a4 (Rno), Slc22a5 (Rno)
- cd: marker via orthology, IEA based on Mpo (Rno); IEA based on MPO (Hsa)
- nec: implicated via orthology, IEA based on SERPINA3 (Hsa); IEA based on SERPINA1 (Hsa), SERPINA3 (Hsa) | marker via orthology, IEA based on SERPINA3 (Hsa)
- CG11842: marker via orthology, IEA based on GZMB (Hsa)
- CatB: marker via orthology, IEA based on CAT (Hsa)
- nAChRbeta2: implicated via orthology, IEA based on CHRNA5 (Hsa)
- Cyp18a1: implicated via orthology, IEA based on CYP2R1 (Hsa)
- Octbeta2R (Octopamine beta2 receptor): implicated via orthology, IEA based on ADRB1 (Hsa), ADRB2 (Hsa), HTR4 (Hsa), Htr4 (Mmu); IEA based on ADRB2 (Hsa) | marker via orthology, IEA based on ADRB2 (Hsa)
- GluRIIE: implicated via orthology, IEA based on GRIK5 (Hsa)
- Mkk4: marker via orthology, IEA based on MAP2K4 (Hsa)
- nAChRalpha1: implicated via orthology, IEA based on CHRNA5 (Hsa)
- Cyp12a5: implicated via orthology, IEA based on CYP27B1 (Hsa)
- Cyp303a1 (Cytochrome P450 303a1): implicated via orthology, IEA based on CYP2E1 (Hsa)
- Acer: implicated via orthology, IEA based on ACE (Hsa)
- Spn43Ab: implicated via orthology, IEA based on SERPINE2 (Hsa)
- nAChRbeta1 (nicotinic Acetylcholine Receptor beta1): implicated via orthology, IEA based on CHRNA5 (Hsa)
- Irp-1A: implicated via orthology, IEA based on IREB2 (Hsa); IEA based on IREB2 (Hsa), Ireb2 (Rno) | marker via orthology, IEA based on IREB2 (Hsa)
- Fili: marker via orthology, IEA based on LRRC32 (Hsa)
- Ho: implicated via orthology, IEA based on HMOX1 (Hsa) | marker via orthology, IEA based on Hmox1 (Rno)
- nAChRalpha5: implicated via orthology, IEA based on CHRNA7 (Hsa)
- Med: marker via orthology, IEA based on Smad4 (Rno)
- TrpA1: implicated via orthology, IEA based on TRPA1 (Hsa)
- Jheh3: implicated via orthology, IEA based on EPHX1 (Hsa)
- CG10587: marker via orthology, IEA based on GZMA (Hsa)
- Cyp12d1-p: implicated via orthology, IEA based on CYP27B1 (Hsa)
- Ance-5: implicated via orthology, IEA based on ACE (Hsa)
- Spn28B: implicated via orthology, IEA based on SERPINA3 (Hsa); IEA based on SERPINA1 (Hsa), SERPINA3 (Hsa) | marker via orthology, IEA based on SERPINA3 (Hsa)
- Spn28Dc: marker via orthology, IEA based on SERPINA3 (Hsa), SERPINE1 (Hsa), Serpine1 (Rno) | implicated via orthology, IEA based on SERPINA3 (Hsa); IEA based on SERPINA1 (Hsa), SERPINA3 (Hsa)
- srl: marker via orthology, IEA based on PPARGC1A (Hsa)
- Tehao: implicated via orthology, IEA based on TLR4 (Hsa) | marker via orthology, IEA based on TLR4 (Hsa)
- Jheh1: implicated via orthology, IEA based on EPHX1 (Hsa)
- ltl: marker via orthology, IEA based on LRRC32 (Hsa)
- Cyp12e1: implicated via orthology, IEA based on CYP27B1 (Hsa)
- by: marker via orthology, IEA based on TNS1 (Hsa)
- fw: marker via orthology, IEA based on SELP (Hsa)
- Cat: marker via orthology, IEA based on CAT (Hsa)
- BNIP3: marker via orthology, IEA based on Bnip3 (Rno)
- cnc: marker via orthology, IEA based on Nfe2l2 (Rno) | implicated via orthology, IEA based on NFE2L2 (Hsa)
- Pxt: marker via orthology, IEA based on MPO (Hsa)
- Sox102F: implicated via orthology, IEA based on SOX5 (Hsa)
- Cyp12c1 (Cytochrome P450 12c1): implicated via orthology, IEA based on CYP27B1 (Hsa)
- Keap1: implicated via orthology, IEA based on KEAP1 (Hsa)
- SerT: implicated via orthology, IEA based on SLC6A4 (Hsa)
- Idgf4: marker via orthology, IEA based on CHI3L1 (Hsa)
- Jheh2 (Juvenile hormone epoxide hydrolase 2): implicated via orthology, IEA based on EPHX1 (Hsa)
- CG32305: implicated via orthology, IEA based on ADCY2 (Hsa)
- Nmdar2: implicated via orthology, IEA based on GRIN2B (Hsa)
- glob1: marker via orthology, IEA based on HBB (Hsa)
- Spn42Dd: implicated via orthology, IEA based on SERPINA3 (Hsa); IEA based on SERPINA1 (Hsa), SERPINA3 (Hsa) | marker via orthology, IEA based on SERPINA3 (Hsa)
- Pxd (Peroxidase): marker via orthology, IEA based on Mpo (Rno)
- Drice: marker via orthology, IEA based on Casp3 (Rno)
- Cyp12b2: implicated via orthology, IEA based on CYP27B1 (Hsa)
- Fkbp59: implicated via orthology, IEA based on FKBP5 (Hsa)
- Hsc70-1: implicated via orthology, IEA based on HSPA1A (Hsa)
- Pvr: marker via orthology, IEA based on FLT1 (Hsa), KDR (Hsa)
- Spn88Ea: implicated via orthology, IEA based on SERPINA3 (Hsa); IEA based on SERPINA1 (Hsa), SERPINA3 (Hsa) | marker via orthology, IEA based on SERPINA3 (Hsa)
- Ku80: implicated via orthology, IEA based on XRCC5 (Hsa)
- Cyp301a1: implicated via orthology, IEA based on CYP27B1 (Hsa)
- Hml: implicated via orthology, IEA based on Muc5ac (Rno) | marker via orthology, IEA based on MUC5AC (Hsa), MUC5B (Hsa)
- ACXE: implicated via orthology, IEA based on ADCY2 (Hsa)
- Cyp12a4: implicated via orthology, IEA based on CYP27B1 (Hsa)
- CG6424: implicated via orthology, IEA based on FAM13A (Hsa)
- cysu (Curly Su): marker via orthology, IEA based on Mpo (Rno); IEA based on MPO (Hsa)
- Spn38F: implicated via orthology, IEA based on SERPINA1 (Hsa), SERPINA3 (Hsa); IEA based on SERPINA3 (Hsa) | marker via orthology, IEA based on SERPINA3 (Hsa)
- ACXB: implicated via orthology, IEA based on ADCY2 (Hsa)
- Spn28Db: implicated via orthology, IEA based on SERPINA1 (Hsa), SERPINA3 (Hsa); IEA based on SERPINA3 (Hsa) | marker via orthology, IEA based on SERPINA3 (Hsa)
- GluRIIB: implicated via orthology, IEA based on GRIK5 (Hsa)
- Hr3: implicated via orthology, IEA based on RORA (Hsa)
- Spn47C: marker via orthology, IEA based on SERPINA3 (Hsa) | implicated via orthology, IEA based on SERPINA1 (Hsa), SERPINA3 (Hsa); IEA based on SERPINA3 (Hsa)
- Hsp110: marker via orthology, IEA based on HSPA4 (Hsa)
- Octbeta1R: implicated via orthology, IEA based on HTR4 (Hsa), Htr4 (Mmu)
- Meltrin (meltrin): implicated via orthology, IEA based on ADAM33 (Hsa) | marker via orthology, IEA based on ADAM9 (Hsa)
- Octbeta3R: implicated via orthology, IEA based on ADRB2 (Hsa); IEA based on ADRB1 (Hsa), ADRB2 (Hsa), HTR4 (Hsa), Htr4 (Mmu) | marker via orthology, IEA based on ADRB2 (Hsa)
- Ance-4: implicated via orthology, IEA based on ACE (Hsa)
- Idgf1: marker via orthology, IEA based on CHI3L1 (Hsa)
- CtsL3: implicated via orthology, IEA based on CTSS (Hsa) | marker via orthology, IEA based on CTSS (Hsa)
- Nos: implicated via orthology, IEA based on Nos2 (Rno) | marker via orthology, IEA based on NOS2 (Hsa); IEA based on NOS1 (Hsa)
- clumsy: implicated via orthology, IEA based on GRIK5 (Hsa)
- Stat92E: marker via orthology, IEA based on Stat4 (Rno)
- Idgf5: marker via orthology, IEA based on CHI3L1 (Hsa)
- CG10428: implicated via orthology, IEA based on GSTCD (Hsa)
- phtm: implicated via orthology, IEA based on CYP2E1 (Hsa)
- bbg: marker via orthology, IEA based on IL16 (Hsa)
- HDAC1: marker via orthology, IEA based on Hdac2 (Rno)
- Spn27A (Serpin 27A): marker via orthology, IEA based on SERPINA3 (Hsa) | implicated via orthology, IEA based on SERPINA1 (Hsa), SERPINA3 (Hsa); IEA based on SERPINA3 (Hsa)
- CtsL2: implicated via orthology, IEA based on CTSS (Hsa) | marker via orthology, IEA based on CTSS (Hsa)
- Spn28Da: implicated via orthology, IEA based on SERPINA3 (Hsa); IEA based on SERPINA1 (Hsa), SERPINA3 (Hsa) | marker via orthology, IEA based on SERPINA3 (Hsa)
- Cyp49a1: implicated via orthology, IEA based on CYP27B1 (Hsa)
- Irp-1B: marker via orthology, IEA based on IREB2 (Hsa) | implicated via orthology, IEA based on IREB2 (Hsa), Ireb2 (Rno); IEA based on IREB2 (Hsa)
- Ance (Angiotensin converting enzyme): implicated via orthology, IEA based on ACE (Hsa)
- Ccn: marker via orthology, IEA based on Ccn2 (Rno)
- Cyp12d1-d: implicated via orthology, IEA based on CYP27B1 (Hsa)
- CG10211: marker via orthology, IEA based on MPO (Hsa)
- GstT3 (Glutathione S transferase T3): implicated via orthology, IEA based on GSTT1 (Hsa)
- spo: implicated via orthology, IEA based on CYP1A1 (Hsa); IEA based on CYP1A1 (Hsa), CYP1A2 (Hsa)
- 5-HT2B: implicated via orthology, IEA based on HTR2A (Hsa)
- Idgf3: marker via orthology, IEA based on CHI3L1 (Hsa)
- Egfr: marker via orthology, IEA based on EGFR (Hsa), Egfr (Rno), Erbb3 (Rno)
- Ance-3: implicated via orthology, IEA based on ACE (Hsa)
- Spn43Aa: implicated via orthology, IEA based on SERPINA3 (Hsa); IEA based on SERPINA1 (Hsa), SERPINA3 (Hsa) | marker via orthology, IEA based on SERPINA3 (Hsa)
- Grik: implicated via orthology, IEA based on GRIK5 (Hsa)
- Cht8: marker via orthology, IEA based on CHIT1 (Hsa)
- MRP: marker via orthology, IEA based on ABCC1 (Hsa)
- SLC22A: marker via orthology, IEA based on Slc22a4 (Rno), Slc22a5 (Rno)
- Orct: marker via orthology, IEA based on Slc22a4 (Rno), Slc22a5 (Rno)
- ACXA: implicated via orthology, IEA based on ADCY2 (Hsa)
- CG31751: implicated via orthology, IEA based on HYKK (Hsa)
- tau: implicated via orthology, IEA based on MAPT (Hsa)

Further genes annotated to more specific terms (15):
- cact (cactus)
- CG32271 (uncharacterized protein)
- CG32354 (uncharacterized protein)
- CG33159 (uncharacterized protein)
- CG4332 (uncharacterized protein)
- CG9701 (uncharacterized protein)
- FucT6 (alpha1,6-fucosyltransferase)
- Gclc (Glutamate-cysteine ligase catalytic subunit)
- Jra (Jun-related antigen)
- mus81 (mus81)
- mys (myospheroid)
- Pldn (Pallidin)
- smo (smoothened)
- sphe (spheroide)
- Tollo (tollo)
